# Clotiazepam

Organism: Homo sapiens
Source: Harmonizome dataset HMDB Metabolites of Enzymes
Set type: metabolite
Association: protein-metabolite associations by manual literature curation
Measurement: association by literature curation

Genes (20):
- CYP2B6 (cytochrome P450 family 2 subfamily B member 6)
- CYP2C18 (cytochrome P450 family 2 subfamily C member 18)
- CYP2C19 (cytochrome P450 family 2 subfamily C member 19)
- CYP3A4 (cytochrome P450 family 3 subfamily A member 4)
- GABRA1 (gamma-aminobutyric acid type A receptor subunit alpha1)
- GABRA2 (gamma-aminobutyric acid type A receptor subunit alpha2)
- GABRA3 (gamma-aminobutyric acid type A receptor subunit alpha3)
- GABRA5 (gamma-aminobutyric acid type A receptor subunit alpha5)
- GABRB1 (gamma-aminobutyric acid type A receptor subunit beta1)
- GABRB2 (gamma-aminobutyric acid type A receptor subunit beta2)
- GABRB3 (gamma-aminobutyric acid type A receptor subunit beta3)
- GABRD (gamma-aminobutyric acid type A receptor subunit delta)
- GABRE (gamma-aminobutyric acid type A receptor subunit epsilon)
- GABRG1 (gamma-aminobutyric acid type A receptor subunit gamma1)
- GABRG2 (gamma-aminobutyric acid type A receptor subunit gamma2)
- GABRG3 (gamma-aminobutyric acid type A receptor subunit gamma3)
- GABRP (gamma-aminobutyric acid type A receptor subunit pi)
- GABRR1 (gamma-aminobutyric acid type A receptor subunit rho1)
- GABRR2 (gamma-aminobutyric acid type A receptor subunit rho2)
- GABRR3 (gamma-aminobutyric acid type A receptor subunit rho3)

Link: http://www.hmdb.ca/metabolites/HMDB15512
